negative regulation by host of viral glycoprotein metabolic process
Mus musculus, Gene Ontology annotations

A process in which a host organism stops, prevents or reduces the frequency, rate or extent of viral glycoprotein metabolic process.

Identifier: GO:0044871
Parent terms: is a host-mediated suppression of viral proces; is a modulation by host of viral glycoprotein metabolic process; is a negative regulation of viral process; is a negative regulation of glycoprotein metabolic process
Aspect: biological process
Evidence codes: IEA electronic annotation; ISO sequence orthology

Genes annotated directly (2):
- Apcs (amyloid P component, serum): involved in, IEA; ISO
- Ptx3 (pentraxin related gene): involved in, IEA; ISO
